# uterine gland development

Organism: Mus musculus
Source: Gene Ontology annotations
Aspect: biological process
Evidence codes: IMP mutant phenotype

The process whose specific outcome is the progression of an uterine gland over time, from its formation to the mature structure.

Genes annotated directly (1):
- Ash1l (ASH1 like histone lysine methyltransferase): acts upstream of or within, IMP PMID:26333994

Identifier: GO:1903709
Synonyms: endometrial gland development; endometrium gland development; uterine glands development; uterine glands set development
Parent terms: is a gland development
